Organism: Homo sapiens
Source: Probes & Drugs

Targets (4):
- HTR2A (5-hydroxytryptamine receptor 2A): biochemical pActivity 6.15
- HTR7 (5-hydroxytryptamine receptor 7): biochemical pActivity 7.31; cellular pActivity 7.31
- DRD2 (dopamine receptor D2): biochemical pActivity 6.58
- HTR1A (5-hydroxytryptamine receptor 1A): biochemical pActivity 7.78

Compound: PD092865
